Organism: Homo sapiens
Source: DSigDB
Evidence: text mining of abstracts

Genes named with it (2):
- CDT1 (chromatin licensing and DNA replication factor 1): PMID 24060875, 24060875, 23136913, 24777631, 21142266
- HLP (hyperkeratosis lenticularis perstans): PMID 22236925, 21856291, 24060875, 23099850, 21142266

Compound: RIFAPENTINE
